Organism: Homo sapiens
Source: ChEA3 tissue library, ovary
Content: genes co-expressed with the factor in samples of this tissue

Co-expressed genes (300):
ATP7B, SAXO5, RPL29P25, CYP4F62P, NES, CDK10, NR6A1, AC156455.2, RCOR2, RP11-503N18.5, GNAT2, RP3-425P12.4, PCDHGA8, ZNF589, FXYD7, TTYH1, PTCH1, RP5-994D16.12, FGFBP3, RBPMS2, MARK3P1, CSMD2, CSPG4P13, ANKRD19P, SLC52A1,
AC005752.10, ITPRIPL1, HNRNPA1P49, ZNF767P, IGKV1OR9-2, FAT2, DNAAF1, HOXB9, SLC71A3P, TLCD2, RP3-514P16.1, ZNF827, RP5-890O15.3, RP11-288H12.3, USP21, JAM3, CHST6, ZFAND4, ADAM11, RP11-142L4.3, SDK2, RAB17, ZNF302, TMEM81, HMGB3P19,
DDX43P3, FOXN4, TRIM26BP, SHROOM4, AKR1B1P1, PROX2, MDM4, RP11-133N21.7, APELA, CELF5, SLC51B, SLC25A48, OR4K7P, LRP4, PDZD7, RP1-217P22.2, ALG1L7P, CIRSR, HMGB3P24, MAP2K6, FLVCR1, PLA2G3, USP9Y, NPAP1P3, NSUN5P1,
KIF28P, PABPC1L, DASS-23B5.1, ADAMTS5, OR52B5P, POLR2A, ARG2, RP11-294C11.10, CSNK1E, FOXL2NB, DLG4, ADAM33, SPDYE6, KRT8P46, CABP4, SCLY, RP11-228M15.1, GABBR1, TSPAN9, LENG1, EMCN, GPM6A, RPL32P3, LA16C-60H5.7, DND1,
RP11-403I13.9, ENTREP2, LYAR, TAGLN2P1, CRIPTOP6, MOCS1P1, CEACAMP2, DLEU7, SPCS2P3, CTBP2P4, RP1-102G20.2, RP11-810F22.1, RP11-449H3.1, RP11-166J5.1, LIN28A, H2AB1, RBM17P1, MPPED2, PSMB7P1, CA1, PRSS27, VASH2, GAPDHP71, BLOC1S1, CCDC121,
RP11-266L9.1, CDC42BPG, ATP5F1AP4, SP3P, SOCS2, RP11-172F4.2, JPH4, HNRNPA1P24, HMGB1P16, CPT1C, RP4-535B20.2, OR6C69P, IFT43, CH507-254M2.5, LARP1BP1, OR4C14P, RP11-692C23.1, GBP1P1, OR7G1, KDM6B, ASZ1, RP11-260A9.1, RPS19P3, TBCK, MIA,
GTSF1L, RP11-648L3.1, ALG1L12P, SINHCAFP1, CTC-512J12.7, FBXO40, AC133965.1, CYP4F25P, PRSS3P5, RP11-525E9.1, RP11-353H3.1, PRR27, MTND5P10, RAC1P5, AF121897.4, RP11-108M12.2, RP5-1119A7.11, AJ239321.3, CDIN1, THY1, MTND3P12, RILPL1, TSC1, ZBTB34, RP11-454H13.1,
HIGD1AP9, SLC22A23, DCAF5, MTND6P32, TRBV24-1, RND1, RP11-109M19.4, RP11-707O23.5, MYBPC2, OR5F1, CHMP3, CIMAP1A, AL360294.1, CORIN, RP11-478C6.2, MYT1L, BAHCC1, MTCYBP23, RHEBP1, MIR1915HG, SLITRK5, HOXC8, ARGFXP2, SLC6A10P, STXBP1,
C14orf132, AC073063.10, WFDC11, BCL6, MTATP6P20, SOX21, CDK4P1, AC093166.3, BCS1L, IL17RE, FOXO1B, TRPV4, AC091493.1, LYPLA2P3, PLD2, TANGO2, UBE2L2, MT1HL1, ALG1L14P, DDX12P, PLPPR3, XXBAC-B562F10.11, PALD1, RP11-1H15.1, RP11-468H14.1,
MAPKBP1, PLPP7, RP11-18M17.1, PCDHB13, GAPDHP27, CECR2, BTBD18, AC006026.9, ZNF592, ZXDC, RP11-588L15.1, KLHL33, RP1-302G2.5, ZNF177, FGD5P1, AC009477.7, AKAP4, AC008155.1, KCNJ2, FGF11, AC003002.4, GLI1, REP15, KRT9, SLC9A8,
PGAP4, HYAL4, USP9YP3, RP11-567G24.1, KATNBL1P2, ZFP41, GHC-602D8.2, PAQR7, OR7E13P, LIMS2, RP11-760D2.13, SRMP2, RP11-39E3.5, RP11-365D9.1, ZNF713, CDH5, FAM218A, RPS10P2, NPM1P14, VRTN, ANO3, DYNC1I2P1, FFAR1, RPSAP48, ROR2,
ZNF221, DIPK1B, NSUN2, UBE3D, COL2A1, C11orf42, TRBV16, DCUN1D2, OR7A19P, RP11-440G2.2, MINDY1, ZNF750, AMZ2P2, POLE, AP000889.1, OR2G3, MSX1, EIF4BP7, AOC1, PNMA3, CTD-2160D9.1, SLC60A1, GBP6, PIN4P1, POU1F1

Transcription factor: SALL4 (spalt like transcription factor 4)
